Disease: Refsum disease
Species: Homo sapiens
Database: Alliance of Genome Resources disease annotations
Description: A lipid metabolic disorder that is characterized by a tetrad of clinical abnormalities: retinitis pigmentosa, peripheral neuropathy, cerebellar ataxia, and accumulation of an unusual branched-chain fatty acid, phytanic acid, in blood and tissues.
Identifier: DOID:10582
Synonyms: Adult Refsum Disease; Classic Refsum Disease; Hemeralopia Heredoataxia Polyneuritiformis; Hereditary Motor And Sensory Neuropathy Iv; Hereditary Motor and Sensory Neuropathy Type IV; Heredopathia Atactica Polyneuritiformis
Parent terms: is a motor peripheral neuropathy; is a lipid metabolism disorder; is a Metabolic Brain Diseases, Inborn; is a peroxisomal disease
Child terms with annotated genes: peroxisome biogenesis disorder 9B (1); Charcot-Marie-Tooth disease type 4D (1)
Evidence codes: IAGP association of genotype and phenotype; IDA direct assay; IEA electronic annotation

Associated genes (1):
- PHYH (phytanoyl-CoA 2-hydroxylase): implicated, IDA PMID:10709665; IAGP | implicated via orthology, IEA based on Phyh (Mmu)

Further genes annotated to more specific terms (2):
NDRG1, PEX7
